Organism: Nakaseomyces glabratus CBS 138
Source: Gene Ontology annotations
Aspect: biological process
Evidence codes: IEA electronic annotation

Genes annotated directly (3):
- CAGL0B02717g: acts upstream of or within, IEA
- CAGL0L00649g: acts upstream of or within, IEA
- CAGL0M06721g: acts upstream of or within, IEA

GO term: acetyl-CoA biosynthetic process
The chemical reactions and pathways resulting in the formation of acetyl-CoA, a derivative of coenzyme A in which the sulfhydryl group is acetylated.
Identifier: GO:0006085
Synonyms: acetyl-CoA anabolism; acetyl-CoA biosynthesis; acetyl-CoA formation; acetyl-CoA synthesis
Parent terms: is a acetyl-CoA metabolic process; is a acyl-CoA biosynthetic process
